# RNA biosynthetic process (GO:0032774)

Organism: Saccharomyces cerevisiae
Source: YeastEnrichr library GO Biological Process 2018
Set type: genes annotated to a Gene Ontology biological process

Genes (15):
- ESA1 (NuA4 histone acetyltransferase complex catalytic subunit ESA1)
- GRS1 (glycine--tRNA ligase)
- ISW1 (chromatin-remodeling ATPase ISW1)
- SET2 (histone methyltransferase SET2)
- PRI1 (DNA primase subunit PRI1)
- RAD6 (E2 ubiquitin-conjugating protein RAD6)
- RTF1 (RNA polymerase-associated protein)
- PAF1 (Paf1p)
- SUP45 (translation termination factor eRF1)
- SEN1 (DNA/RNA helicase SEN1)
- LEO1 (Paf1-complex subunit LEO1)
- BUR2 (Bur2p)
- RPO41 (DNA-directed RNA polymerase)
- CTR9 (Ctr9p)
- PRI2 (DNA primase subunit PRI2)
